Organism: Mus musculus (genes given as human orthologs)
Source: Harmonizome dataset Allen Brain Atlas Adult Mouse Brain Tissue Gene Expression Profiles
Set type: tissue
Association: gene-tissue associations by differential expression of gene across tissues
Measurement: gene expression by in situ hybridization

High expression (949):
GCAT, HDAC9, OGG1, UBR7, BLOC1S1, GGPS1, MRPS28, NEURL2, POLR1F, CCL4, GABRA3, EPHA1, CREG1, PGK2, CACNA1B, NANOS1, OXR1, C4orf50, COL12A1, UBQLNL, AGFG1, FLNB, LYPD8, TEX47, SNUPN,
BMERB1, AGR3, SHC1, SYT8, ARHGEF5, UNC80, HJV, NPHS1, SLC29A1, OPRM1, REST, TLK2, PTP4A3, STARD6, WDR64, SCGB1A1, PCDHA11, SUCO, ANAPC7, ILK, EXOC1, SPG7, CTLA4, PIK3C3, GPR153,
MRGBP, SLC29A2, GSS, AKR1E2, SLC39A8, PAXX, PCDHA3, CDAN1, FAM217B, VPS72, L1CAM, DIXDC1, SYP, EPB41L4B, ABHD16B, ZNF423, HUS1B, TRPM6, TOX, TECTA, CACNB2, MAP3K14, DDAH1, ATG4A, PROCR,
GJB3, HRH3, MAOB, IL12A, TRAF4, PMVK, TRAF3IP2, ADAMTSL2, PCK2, ENDOU, RHOC, CENPI, BMAL1, ESYT2, ETS1, CRYL1, EGR4, PPARGC1A, LDHD, PAMR1, PGLYRP3, INPP4B, MON1B, TMEM8B, GPATCH8,
GUSB, MCUB, CCDC136, GLB1L, TSPEAR, SCAND1, ZBTB10, CLN6, TMEM150A, CYB561D1, PHKA2, ADGRA1, CRYBG1, IFNB1, DKK2, SLC26A9, OXSR1, AVPI1, RASL11A, ATF1, ADGRD1, RAB3C, ALK, ZMYND19, SNX31,
CHST10, ELF1, METTL8, CACNG4, NTNG1, SHISA9, LRRC8B, PKMYT1, PARD6B, HEMGN, RETREG1, PRKCH, NOTCH4, MEPE, THSD7B, SPSB3, GSTO2, TGFB1, UFL1, GABBR2, LAPTM5, IGFBP5, FFAR2, NEB, ZNF428,
BMS1, SLF1, IGSF5, CCDC116, RBM27, YBEY, TDRD7, PEMT, TBCK, EML1, ZNF565, ERCC4, ATF5, ABCB4, SLITRK6, SERPINB4, GC, EQTN, DPYD, TNFRSF10A, NECAB1, GALK2, ZFP41, SUB1, CLEC6A,
GSTM3, AGGF1, RGS11, TENT5D, CFAP95, STX3, ANKRD34C, C1orf54, GPAT2, KCNJ12, SNX29, CLMN, PRKG2, MIF4GD, ABCC5, TNFSF18, SCAI, AKAP7, CRB1, PALM2AKAP2, UROS, ACOT13, PYY, TIMP3, ADGRL3,
MARCO, IL5RA, CEP68, KLF6, TP53I13, SLC23A2, ITM2B, DYNC1LI1, CENPK, AP2A2, XYLT2, PLEKHH2, GRID2IP, GPC1, GTF2IRD1, MS4A8, OR1L6, PPP4R4, PTPN3, LBX1, AJUBA, PPP1R3D, LRTM2, BBX, KIF9,
MED11, NEU4, COL25A1, GPR4, VPS52, HENMT1, TOX3, MYNN, RREB1, NPEPL1, ERRFI1, SNTB1, HMMR, C16orf96, RAC2, GRIK4, GSTCD, TRPM8, POU5F2, TUBB3, PLK4, CD72, SLC1A5, ACSM2A, AXIN2,
EPB41L4A, DLGAP5, SEMA4C, TAF1, MICAL2, RAD50, LRRC71, TMEM236, RCSD1, AKAP13, CD3D, ERCC8, GRK1, SNX7, KPNA2, TMEM150C, ERO1B, MAP3K8, ATOSB, KCNS2, ST6GALNAC3, ZMAT4, ST14, CCNC, CYYR1,
BLVRB, MEIG1, CPNE7, EHBP1, RBFOX1, HOOK1, PRELID1, FRYL, ATP10A, CHRNB2, SMAD1, AP2A1, FANCD2OS, PTPN4, PCDHA4, MED12L, RUNX1, MRGPRD, SRGAP1, ARHGAP6, STARD10, SPMAP1, PAPPA2, GBX2, MICAL3,
ARL3, NPFF, ANKRD6, CACNA1G, SH3D19, GRM1, RUSC2, WDR4, KCNK4, CCDC134, POLK, SLCO1A2, LTN1, NT5DC3, AFAP1, KCNC2, ZYG11A, SCARF2, CNNM3, BRD7, ZAP70, SH2D6, PCDHA7, GRK3, OR13A1,
CYREN, NIN, SETBP1, GBX1, SLC24A3, CTNNBIP1, DDHD1, TTC5, SLC35E4, TLN2, CCDC57, EVL, LSM1, SLC17A6, WDFY4, CLPSL2, GOT2, ZNF579, GRM7, SHOX2, LEF1, SLC13A2, DALRD3, CAPSL, ZNF182,
ZFP62, ANKRD22, UQCC2, MAN2B2, ALPI, CLASP2, LOC100505767, RFLNB, SERPINB2, DCTN1, FZD7, TRPS1, INPP5A, SLC6A7, LYPD6, STUM, ZWILCH, DPYSL5, FHOD3, ATAD3A, UBA2, MUC15, IYD, MYCBP, MYT1L,
SPTBN1, KCTD10, PCDHA1, ZCCHC18, IFITM3, ADAMTS16, ZNF580, HAUS1, ADRA2B, PCSK9, DEDD, VWC2, SLC17A8, TMEM202, EFL1, MAPK8, SGIP1, ASB9, PTPN14, ADAMTS15, MGAT5B, TUBGCP6, CNTRL, SHC3, TMEM258,
CEP152, PDP1, TCF7L2, ARID5B, ZNF658, DDX18, ADARB1, TRMT10C, CNTN4, IGFBP7, WNT5B, SERGEF, WDR45, CEP55, REM1, HSPBAP1, GJD3, GLT6D1, WRAP73, ITGA8, TSPAN4, CEP112, GCKR, PPARD, MICB,
FRAS1, BIRC3, GAPDH, CALB1, FOXA2, ZNF639, MAST1, FANCI, CR1L, RNF133, APOA5, ENAM, LYPD4, FCGR2B, LAMP3, ZNF385A, TLR1, SMAD2, CAPN10, RGS16, TP53, CWH43, ZDHHC22, ADAMTS12, TEX264,
UCHL1, ARHGAP19, SUSD3, IRAG1, PLCB4, BTLA, OSBPL3, MITF, TCOF1, GRM2, FBXO42, UMODL1, FAR2, DNAJC6, SEPTIN5, TMBIM4, SHISAL1, RIMS3, SAMD5, GDF11, ABHD12B, TLR7, SEPTIN10, TTC19, HPX,
TM9SF1, MRPL37, CREBBP, NEK1, SH3KBP1, P2RY1, ABCA12, TMEM131, HDX, PPP1R16A, PRKCD, FAAP100, OR5AR1, PRPF6, MAU2, CERT1, OR10Q1, RIOX2, SIK3, CD93, PLEKHG1, FGF5, CLIP1, LMAN1L, FGF23,
S100A6, SOX2, GABRA4, KDM4D, COA3, PDCD1, ATP11A, PCDHA9, RIC1, MB21D2, EPGN, EPS8L2, SLC2A2, BNC1, ACVR2B, DYNLRB1, SRPX2, INPP5D, CTNNB1, ADH4, LRIT2, LRRC7, TPH1, GRIN2D, TEKT5,
NMNAT2, RSRC1, MAPT, CALHM5, GALR2, PANK1, PKD1L2, SNAPC3, PROKR1, IL18RAP, ATG5, ZMYND15, ZFX, SPTAN1, FIGN, LONP1, TMPO, TLCD2, ADIPOQ, NKAPD1, SLC5A9, CLEC1B, NSMF, DLC1, OR4C3,
HOXC6, CSPP1, ZNF804A, HES1, STOX2, SHOC1, STX11, FGF7, UCP2, OR52D1, CYLD, ICAM1, QPCTL, MTHFS, RIMS2, CACNA1C, SLC35E2B, F11R, LOC102288414, PTBP1, FGD3, ADGRE5, ZDHHC17, ZMYM6, MYO5A,
CWC22, RNFT2, CHAF1B, SUV39H2, SLC4A3, ZSWIM5, MSL1, SLC35B1, IFT57, TTC27, DOP1A, CBLN4, NRIP3, ITGA5, SLC1A2, CDKL5, INTS3, AGRN, MXD1, FAM171A2, TBK1, FAM20A, SDK2, NDRG4, UTS2,
KCNMB1, TSGA13, LIPM, NDP, RUFY2, GHRL, SOX21, HACD4, MARK4, RORA, FBXO36, ZNF462, MYO9A, CCAR1, RAB4A, PLXDC2, NMUR2, TPO, GLCE, TBXAS1, AMOTL1, DYNLT4, CUZD1, VANGL1, MAPK10,
BRMS1L, ARMC12, REG1B, CRMP1, DLGAP4, CCER1, UBE2E3, ZDHHC11, PDS5A, MYO1B, ITGBL1, LHFPL6, CLNK, CD274, C11orf87, VSIR, SPSB2, DYNC2I1, GDPD5, KCNA4, IFT70A, ARHGAP29, SPAG4, PSAPL1, OR1B1,
EMC2, WDR33, MTX2, CD300LG, ICA1L, CXCL6, ZBTB1, PHETA2, APCS, CIB3, CLVS1, SAV1, DTL, CLYBL, OSBPL5, POSTN, MYD88, SLC24A1, ADPRHL1, SERPINI2, DUS2, SNX22, MAP3K12, NDUFS6, MVD,
PPWD1, SCN11A, RMC1, NFATC1, FZD10, KDM3B, PRDX4, ARSK, SFXN2, ABCD1, URM1, NAV2, DOCK8, CHRNG, TCF20, KIF26A, STAG1, SH3BP4, TFPT, BCL7C, SNORC, PROX1, PGAM1, NXPH1, TESPA1,
MRPL57, ALPK1, TRPV2, SEMA7A, TNNT1, C4orf36, BLOC1S2, C1QB, MTHFR, PPIA, CRADD, CFI, RAMP3, SYT9, TMEM245, CHRNA4, KCNIP4, STMN1, GPR12, LHFPL2, DZIP3, PEX7, GPX5, MDC1, APIP,
ITPK1, SEL1L3, FAM8A1, CPSF1, DOK2, GSC, CYTL1, LPAR3, PLIN4, C1orf210, SLC29A3, EPHB3, ZFR2, UNC45A, TMOD2, NSF, GGNBP2, CNTNAP3, GSTM2, GLI1, REEP4, SLC71A2, ZNF667, NR2E1, CEBPA,
ENOX1, FHDC1, ARHGEF40, TERF2, CTNND1, TSPAN10, FAM20C, CDKL1, CDH24, CLK2, SYT7, TTC14, SPTLC2, SEPHS1, MAK, HERC2, SPA17, LTA4H, JADE3, DDX50, OTC, PLGRKT, EML3, IZUMO3, MEIOB,
GRM4, MFSD1, NOS2, SP4, GRB14, GPALPP1, AKAP1, NCOA5, ANGPTL3, TRIM17, CEACAM1, USP4, LRRTM1, PIGM, C3orf18, EIF2B3, NEDD8, FZD2, UPF3B, C1QTNF7, DAND5, TGDS, ANKRD52, PLPP7, WDR38,
RNF212, CNN2, MUSK, USF2, MRPS7, GPR50, CSGALNACT1, SFR1, DCSTAMP, ZHX3, PSMD8, OTOS, OR1S1, GYS2, FAM131B, ASPM, DCDC2, PEAK1, CFAP126, OR14J1, RAPGEF3, KATNA1, CDH4, HVCN1, HSPH1,
TMEM232, KLC1, SERINC4, RNASEK, RNF6, FUT7, MGA, ANKRD23, TM4SF20, SUFU, SLC41A2, ZNF365, FBXW11, RHOU, ZNF569, RCC2, TRMT1, ANXA10, CCDC28A, SLC10A5, PCDHB12, RDH16, CAMK2D, SLC11A1, NFATC3,
SOCS6, BAZ2A, EIF4E2, TEDDM1, ZSCAN29, OR5J2, HOATZ, HDAC5, NTSR2, LLGL2, GPR19, SAYSD1, ECT2, HTT, SLITRK3, GPR158, RORB, GPRC6A, JAM2, OR51I2, GABRB2, GADL1, NDC80, POP4, SLC22A16,
PCDHGB1, TRPM2, TMEM221, CHD8, C1orf74, TRDN, GMEB2, PLXNC1, ZNF595, DGKI, REPS2, ANKRD2, RAB37, RRAD, MOB3A, AFF1, GSX1, CLPX, RIMS1, IK, BCL3, SCARB1, PADI4, SENP2, BNIP1,
SACK1H, NDST1, IL1RAP, MICOS13, MIER2, GPAA1, PTCHD3, PLCE1, ZFAND6, CSF3R, NTPCR, WDR47, TSG101, ERGIC1, CCR10, SRRM4, CFAP70, FJX1, NUP210, CERS4, APOL6, AVP, NAA25, TLR9, SLC35A4,
ELF2, GJC1, FGF12, SLC13A1, RINT1, DDX28, POLR2A, DAGLA, RBM45, EVI2B, RIPOR2, LAMA4, IGFBP3, RCAN2, AKAP10, HMBS, GRHL2, OVGP1, FABP6, ZC3H6, ACSF3, PTH2R, TMEM179B, NHLRC2

Low expression (639):
POFUT1, LEFTY1, LRRC66, WDR73, CDH26, TSLIG3A, SLC9B1, SLC19A2, NUFIP2, APOB, CD22, RBM46, PKIG, PSMD10, DUSP29, ZC3HC1, INSM2, ACP3, MST1R, SPTY2D1, LYSMD2, SIGMAR1, CAMK2G, MMS22L, NDUFA8,
REN, ALKBH5, TMEM218, TEX12, L3MBTL4, PSKH1, SCG3, ACTC1, SCRG1, SLC26A6, SLC7A14, C2orf80, CCDC126, CDK2AP1, MRPS6, UNC5A, CYGB, KIFC1, FUT1, VGLL4, SF3B3, NFIB, ILF2, UGP2, LAMTOR1,
CD8A, ITIH1, DHRS7, TMEM231, NAPA, ARL14, LAMP5, BMP3, PODN, ZBTB25, TFAP2B, SOCS5, PLCZ1, HSPB2, PAWR, OR51A7, MAPK14, PRMT9, BCL7B, ARHGAP15, APOA4, FBXW5, PFKFB3, ZIK1, GLTPD2,
HMOX1, GFY, SHROOM2, SYDE1, TIGD5, NAPRT, TPP1, SSC4D, PNKD, FRG1, PDIA3, FUNDC1, PENK, FAM78A, RAX, ARFRP1, GCGR, OTUD6B, MLEC, USH1C, ZFYVE26, SSBP2, PAPOLA, HSPA14, TBC1D30,
DTD2, BUB1, UBA1, TMEM37, HLA-A, MANEA, SH2D4A, TOMM70, CCDC106, SLC7A2, ZNF24, MPPE1, MMP23B, LIN28A, DPM2, COX17, RNF144B, B9D2, ABLIM2, PIN4, SVIP, KLK5, CHST15, ABCB6, TMEM178A,
SRGAP3, SMIM7, MAPRE1, BLOC1S3, CSTF2T, CLIP4, SIPA1L1, KCNA7, SMARCAL1, RYR2, LXN, LCA5L, OAZ2, ATL2, SPEF2, UTS2R, ACOT1, DCAF17, ADAM11, TRIM38, PCP2, FLNC, POFUT4, C8orf33, MDGA1,
MFAP1, PRELID3A, SIAH3, OR11L1, SFTPA1, HMCN1, SDCBP, KCNIP1, LGSN, YPEL5, ELMOD1, TRIML1, NUMA1, OR2V2, PRICKLE3, SMIM19, HOGA1, CRY1, ME3, DIO3, PSMD7, NDUFA3, SF3B4, COL6A1, IGSF3,
ARF4, LYST, TTC9B, SLC27A2, GARIN5B, HNRNPH2, TMEM135, DLGAP2, DPF2, TMEM151B, TAX1BP1, MBLAC2, CYB5D2, NDST4, NFXL1, DNAJB14, GPX6, NKAP, MIOS, GAD1, MRPL24, SOX6, PP2D1, NEIL3, TOMM40,
ADRA1A, CCR1, TRMT13, RASSF1, CABP7, APOL2, SAMD4B, CSTPP1, GPT, ASB12, AGTR1, SLC7A6, TIPE2, ITPKC, SLC9A6, UBE2V1, TEX2, ENDOV, DNAL1, EPB41L1, GZMH, PELP1, MIDN, HOXC5, ZFAND4,
ZNG1A, IKZF5, C12orf43, MBD3, IGF2BP3, UMOD, SLC32A1, C1QBP, RNF157, TMEM52B, COL7A1, ART1, SEPTIN6, TNFRSF12A, KCNC4, JAK1, ACKR1, FNDC10, WDR27, ARV1, SLC22A25, DCUN1D4, TOR1B, MAGEA10, ING4,
CBY2, ADCY3, CFAP57, LIFR, LCLAT1, STK24, C2orf76, CDH9, ZFAND2B, PHLDA2, SRP14, TFRC, POLD3, NDUFA12, RASA3, HPCA, KRT7, F13B, FAM228A, SMARCC1, SP6, RHOQ, ISL2, TM4SF4, MFAP5,
CEP72, FAAP24, GCFC2, C2CD4A, NEK2, RCOR1, APOBEC2, SEL1L, DQX1, DTX3L, CHMP3, ARPP19, CCDC14, SERPINI1, GSE1, KPNA7, TTBK1, ROR2, SLC4A10, IHH, DNAJB12, MEX3C, ADRA2A, SLC4A1, LRRN4,
CLEC16A, SOX14, SOFU1, RAPGEF4, THOC2, NCR1, SOX30, LRRC4C, MBNL3, BATF2, TBX19, FAABTP, PXYLP1, DSE, SOAT2, RAP1GAP2, DPYSL4, DELE1, ERP27, TMEM139, ZNF282, BRD8, LGI2, PTPRE, SLC52A2,
LSM4, MCL1, ZC3HAV1, SAMD4A, RALGAPA2, ERLIN2, GORASP1, ZKSCAN1, EDN2, PSENEN, RAB2A, C1RL, RBCK1, GINS4, RNF207, CCDC171, HOXD1, TUBAL3, WDR62, COL23A1, CCPG1, SNX17, DPPA5, BORA, WASF3,
TRAPPC2, TNKS2, RAPGEF5, HEYL, SLC35B2, TMEM59L, CXCR5, IPO11, FILIP1L, HPN, MTERF2, RPS20, DNAJC12, CCDC187, NGEF, MSTN, BOLA3, UBASH3B, PSMD1, POLR2E, EGLN2, CAMP, PADI3, B4GALT2, SYTL1,
SWSAP1, GTF2E2, TMTC1, TNK2, LRRC58, POMT1, SCMH1, MTHFD2, SLC45A3, ITPRID1, GPR85, OMD, SMARCE1, TSC22D2, CCDC33, RRP36, NDUFV1, MPL, AGFG2, KLK8, TMEM140, ARHGEF9, CARNS1, ZBTB18, PFDN1,
YRDC, WSCD2, THRSP, NUDT22, SYN3, SLC28A2, TMEM14C, RAB5IF, RPTOR, STON1, GDPD1, TNFSF12, NPTX1, SPNS2, PSMD12, ABCA8, NDUFV2, HTRA1, RAI2, HERPUD2, KRT39, ZBTB14, TVP23A, MFSD8, TCF23,
HCN1, CA13, TMEM98, TM9SF2, WDR18, C8orf58, RPL37, CD3E, MYOC, SNRNP27, TAOK3, LZTFL1, TPST2, TMEM43, IGF2BP2, AP5Z1, RAB39A, AFDN, FANCA, CCNB2, CAD, NDUFAF3, CCL2, GAD2, ROM1,
BID, CFL1, TMEM147, PXN, BRPF1, RBBP8, ABHD16A, ROCK1, IRF2, CYB5R1, RSF1, UFM1, POLR2H, NEURL1, A4GNT, CA7, CDC42BPB, GSTM5, PSMB8, ARHGEF39, SLC6A15, IAPP, MYLK4, SERPIND1, RNF139,
THBS1, AKT2, SEC22A, DHX38, IFT20, GFM2, KCNS3, MED28, RNASEH2A, ANKLE1, GADD45A, PRKAG3, SLC25A24, DMGDH, DVL2, STAC2, STAT5B, ITPRIP, HPCAL1, TTC23, G6PC2, PRSS22, PHYHIPL, GMFB, RASL12,
WASHC1, COQ10A, DCUN1D3, LYSMD1, NFKBIZ, ZNF174, SMG5, VDAC3, UBE2E2, SKIC3, DKKL1, PGGHG, C1orf35, STUB1, MEGF8, DOC2A, ASIC1, TSPO, PHOSPHO1, CETN1, MARK1, DCP2, PARM1, IRAK1, CSRNP2,
LZTS2, HMG20B, MELK, RAD17, STX12, MAGI2, KRT25, RUNDC1, MAB21L4, NEUROD2, CSNK2B, YIPF1, ZNF316, GPR6, AZGP1, FXN, FKBP8, CSGALNACT2, POP5, SLC9A5, RNF208, CSRP3, RAB32, RCAN1, PDE1C,
SLC16A14, C3orf62, GGA2, C16orf86, WDR70, CYP4A11, ADIPOR1, DOK4, GHSR, ZZEF1, FBXO16, EMP2, RPS4Y1, PPA1, ZFYVE9, NDRG3, NAA10, INSR, ACO2, RNF24, SIRPB1, SFXN4, ANO9, TM2D1, SIX1,
PIEZO2, PGAP6, ENPP2, AFF4, EFR3A, GORAB, TTLL4, DEPP1, SHLD2, SEMA4B, EHD1, BCL2L13, SYCP2, CCDC166, UIMC1, PHACTR1, HDHD2, CREM, VPS37B, TWF1, TMEM65, ETV3, TMEM26, NAT2, NUTF2,
YJU2B, WDR31, NPPC, C8A, SPIRE2, CUL2, ASPHD2, TIMM44, PCBD1, IL11RA, HAT1, ARHGAP22, ZBTB43, KLHL7, PTGR1, GNB5, FGB, BRI3, IGHMBP2, ADCY4, GOLGA7B, GPHB5, MESP2, SFMBT2, ACTR3,
CTDSPL, TBP, DACT2, PIGA, PKN1, CMTM3, ALPL, QPCT, HYKK, ZNF567, FEM1A, ARL6IP1, AP3S1, TBXT

Gene list: centromedian nucleus
